rno-miR-668
Rattus norvegicus, miRDB v6.0

Method: targets predicted by MirTarget, scored from 50 to 100; a score above 80 is most likely real

Predicted targets, score 80 to 90 (18):
Ppp1r12c Id4 Glcci1 Swt1 Pex3 Cfap141 Txk H3f3b Hspa5 Csgalnact1 Stx11 Atpsckmt Fat3 Mllt10 Erap1 Pdgfrb Isoc1 Aldh16a1

Predicted targets, score 90 to 100 (11):
- Bhmt2 (betaine-homocysteine S-methyltransferase 2)
- Foxa2 (forkhead box A2)
- Jmjd1c (jumonji domain containing 1C)
- Kdm1b (lysine demethylase 1B)
- Lep (leptin)
- Mmgt1 (membrane magnesium transporter 1)
- Pcdh9 (protocadherin 9)
- Prdm1 (PR/SET domain 1)
- Ripk4 (receptor-interacting serine-threonine kinase 4)
- Sike1 (suppressor of IKBKE 1)
- Ube4b (ubiquitination factor E4B)
